# Alzheimer disease

Organism: Rattus norvegicus
Source: miEAA, MNDR precursor

microRNAs (3):
- rno-mir-195
- rno-mir-214
- rno-mir-30a
